19181379-Table2
Homo sapiens, Harmonizome dataset GeneSigDB Published Gene Signatures

Study: PMID:19181379
Link: http://genesigdb.org/genesigdb/signaturedetail.jsp?signatureId=19181379-Table2
Set type: PubMedID
Association: gene-PubMedID associations by PubMedID of publication reporting gene signature
Measurement: association by data aggregation

Genes (21):
- FOS (Fos proto-oncogene, AP-1 transcription factor subunit)
- GADD45A (growth arrest and DNA damage inducible alpha)
- GADD45G (growth arrest and DNA damage inducible gamma)
- H1-2 (H1.2 linker histone, cluster member)
- H1-6 (H1.6 linker histone, cluster member)
- H2AC25 (H2A clustered histone 25)
- H2AC4 (H2A clustered histone 4)
- H2AC6 (H2A clustered histone 6)
- H2BC17 (H2B clustered histone 17)
- H2BC21 (H2B clustered histone 21)
- H2BC3 (H2B clustered histone 3)
- H2BC4 (H2B clustered histone 4)
- H2BC6 (H2B clustered histone 6)
- H2BP2 (H2B histone pseudogene 2)
- H3C11 (H3 clustered histone 11)
- H3C3 (H3 clustered histone 3)
- H3C8 (H3 clustered histone 8)
- H4C14 (H4 clustered histone 14)
- H4C16 (H4 histone 16)
- JUN (Jun proto-oncogene, AP-1 transcription factor subunit)
- JUNB (JunB proto-oncogene, AP-1 transcription factor subunit)
